Organism: Homo sapiens
Source: Alliance of Genome Resources disease annotations
Evidence codes: IAGP association of genotype and phenotype

Associated genes (1):
- AARS2 (alanyl-tRNA synthetase 2, mitochondrial): implicated, IAGP

Disease: combined oxidative phosphorylation deficiency 8
A combined oxidative phosphorylation deficiency characterized by lethal infantile hypertrophic cardiomyopathy and in some cases subtle skeletal muscle and brain involvement that has material basis in homozygous or compound heterozygous mutation in the AARS2 gene on chromosome 6p21.1.
Identifier: DOID:0111479
Synonyms: COMBINED OXIDATIVE PHOSPHORYLATION DEFECT TYPE 8; COXPD8; fatal infantile mitochondrial cardiomyopathy; hypertrophic mitochondrial cardiomyopathy, fatal infantile
Parent terms: is a autosomal recessive disease; is a combined oxidative phosphorylation deficiency
